Organism: Danio rerio
Source: FishEnrichr library GO Biological Process 2018
Set type: genes annotated to a Gene Ontology biological process

Genes (22):
bmal1a, lrp1ab, hif1an, nme2b, tspan12, lrp1aa, nrp1a, prok1, plcg1, hif1ab, bmper, vhl, vash1, enpp2, prkd1, hif1aa, dll4, vegfaa, twsg1b, tmem184a, vash2, prok2

Gene set: regulation of vasculature development (GO:1901342)
